Organism: Homo sapiens
Source: ChEA3 tissue library, prostate
Content: genes co-expressed with the factor in samples of this tissue

Co-expressed genes (300):
ZNF532, CSPG4P12, POLR2J3, OGG1, GTF2IRD2, CFLAR, MAGI2, ZNF445, SYNPO2, ZNF875, STAG3, ENOSF1, SPDYE16, ECHDC2, SORBS2, AC009060.1, ACOT11, CCDC125, CFAP44, GLB1L3, WTIP, NKTR, ADCY2, ZNF333, SLC25A27,
ZNF814, PCSK7, CARINH, GPRASP1, REV3L, SPDYE15, GK5, MLYCD, NPIPB4, AC073333.1, SHPRH, DMD, ZNF841, SECISBP2, ARID1B, LINC02898, ANKRD36, ERVW-1, ATXN3, OPHN1, PBX1, ZNF562, FGF13, MPDZ, TMEM212,
MBD5, TTLL3, AHI1, N4BP2L2, ZNF587B, TSSC2, AC109486.1, ZNF224, APOL4, BAZ2B, ZNF662, ARMCX4, PPP1R12B, SMG6, KLK4, GREB1, AL023806.1, LSAMP, ZMAT1, COL4A3, ZNF493, LRCH3, ABO, PLCL1, AKR1B15,
ICA1L, GARNL3, KLRD1, RP11-10O17.1, FAM241A, ZNF767P, ZNF440, CARD8, BCAS1, RBM5, PTPN18, ZBTB20, ABCA5, ALPK1, GTF2IRD2B, ANKH, RP11-9J18.1, SMAD2, RP11-188C12.2, C2CD3, NOPCHAP1, GARRE1, FRMD4A, STARD9, HLA-DQA1,
KYNU, EFHC1, PARD3B, FARP1, ZNF83, UNC80, CATSPER2, B4GALNT2, C12orf76, GOLGA2P5, NKD1, BCAS3, SMARCA2, ZNF519, MDM4, CECR7, PAPPA, ZNF483, ZSCAN30, CGNL1, AL136097.1, XAF1, HOOK3, DPY19L2P2, ZFP14,
ANKRD36B, TACC2, ABI2, RP11-455G16.1, MYORG, HERC2P9, PLA2R1, PLEKHA5, ATP9B, BNC2, SPDYE2, SPDYE10, ALG11, SMG1P7, ABCA9, ZNF506, LPP, GALR1, MPPED2, NPHP3, DLGAP1, LONRF2, CACNB4, PDE6A, AP000347.2,
TEX9, CC2D2A, FAM221A, CDKL5, WDR93, CYB5R4, CHST12, TTC7B, ZNF793, NHSL2, OLA1P3, ZNF334, ZNF587, SYNE1, RIC3, RP11-124L9.2, PHYKPL, ZNF233, HADHAP1, GOLGA8N, RP11-226E21.4, PTCHD1, ANKLE1, WDR27, SLC27A1,
SYTL4, MAPK10, EFCAB12, ABCA6, ZNF277, STK33, CCDC122, C4BPB, ZNF331, CFAP70, RBM47, GSTM2, SLC27A5, TVP23C, HELB, MYO1F, PIEZO2, TCTN1, ARL17B, POU5F2, NIBAN3, ABCA8, LRP2BP, PXYLP1, INTU,
TCAF2, ZNF891, RPAP2, SETBP1, AMN1, TET2, TRAPPC12, RGPD6, PREX2, ITPR2, RP11-308D16.2, ZNF417, POTEH, SCUBE3, TPM1, TPCN2, SLC14A2, ZNF37BP, PDZRN3, SLC22A5, PRR34, AFF3, L3MBTL1, SSBP2, ACSF3,
RBMS3, SLC35E3, MYLK, SNED1, WDPCP, TPH2, RILPL2, ITK, UBAP1L, ZNF621, TRIM38, COL4A4, KCNMB1, SPATA31G1, RBM6, MPV17L, KLF8, GADL1, CAPS2, AOPEP, ITGA1, MAGI1, DMXL1, ORC4, RP11-274B21.1,
ARL10, FSIP2, TSHZ2, TCF7, REL, METTL21A, SPEF2, AC008072.1, ZNF670-ZNF695, TRIM56, SORBS1, POLR2J2, CLN5, KCNE4, KIR3DX1, GABPB2, NSUN5P1, AC017081.1, AC017081.3, DDX17, ASTN2, HEMK1, RREB1, TRANK1, ZBTB16,
NUTM2G, TBCK, ANO7, RABGAP1L, PPP2R2B, C8orf34, PCCA, DNAH7, THADA, ACACB, SLFN12L, ODF2L, SCART1, TNRC6B, RP11-437B10.1, RYR3, NPIPB5, GSG1, RGPD8, PHC3, ACSM2A, FAM227A, MTRFR, ZNF33A, PDE5A

Transcription factor: ZNF589 (zinc finger protein 589)
